Factor: ZNF574 (zinc finger protein 574) (part 2 of 4)
Species: Homo sapiens
Database: GTRD 20.06
Method: at least one ChIP-seq meta-cluster of the factor in the promoter, -1000 to +100 bp from the transcription start site

Bound genes, continued:
ENSG00000176912, ENSG00000176933, ENSG00000177337, ENSG00000178636, ENSG00000178734, ENSG00000180071, ENSG00000180385, ENSG00000181135, ENSG00000181222, ENSG00000183308, ENSG00000184220, ENSG00000184414, ENSG00000186184, ENSG00000186301, ENSG00000186448, ENSG00000188002, ENSG00000188185, ENSG00000188223, ENSG00000196096, ENSG00000196295, ENSG00000196605, ENSG00000196741, ENSG00000196826, ENSG00000197536, ENSG00000197943,
ENSG00000198106, ENSG00000200084, ENSG00000203441, ENSG00000203546, ENSG00000203761, ENSG00000203804, ENSG00000204055, ENSG00000204709, ENSG00000204860, ENSG00000205464, ENSG00000212127, ENSG00000213160, ENSG00000213204, ENSG00000213228, ENSG00000213297, ENSG00000213888, ENSG00000213904, ENSG00000214106, ENSG00000214347, ENSG00000214439, ENSG00000214646, ENSG00000214826, ENSG00000214999, ENSG00000215067, ENSG00000215154,
ENSG00000215177, ENSG00000215447, ENSG00000215464, ENSG00000215790, ENSG00000215878, ENSG00000215905, ENSG00000216519, ENSG00000216523, ENSG00000216621, ENSG00000216775, ENSG00000217801, ENSG00000219159, ENSG00000219993, ENSG00000220412, ENSG00000222460, ENSG00000223398, ENSG00000223458, ENSG00000223508, ENSG00000223546, ENSG00000223734, ENSG00000223768, ENSG00000223797, ENSG00000224032, ENSG00000224043, ENSG00000224086,
ENSG00000224093, ENSG00000224157, ENSG00000224311, ENSG00000224321, ENSG00000224358, ENSG00000224467, ENSG00000224505, ENSG00000224616, ENSG00000224647, ENSG00000224897, ENSG00000225046, ENSG00000225138, ENSG00000225446, ENSG00000225506, ENSG00000225969, ENSG00000225975, ENSG00000226133, ENSG00000226200, ENSG00000226580, ENSG00000226644, ENSG00000226840, ENSG00000226856, ENSG00000226864, ENSG00000226912, ENSG00000226944,
ENSG00000227008, ENSG00000227014, ENSG00000227036, ENSG00000227110, ENSG00000227398, ENSG00000227492, ENSG00000227540, ENSG00000227702, ENSG00000227775, ENSG00000227946, ENSG00000228015, ENSG00000228144, ENSG00000228175, ENSG00000228201, ENSG00000228242, ENSG00000228265, ENSG00000228274, ENSG00000228293, ENSG00000228327, ENSG00000228340, ENSG00000228350, ENSG00000228393, ENSG00000228432, ENSG00000228624, ENSG00000228737,
ENSG00000228791, ENSG00000228839, ENSG00000228903, ENSG00000228933, ENSG00000229388, ENSG00000229498, ENSG00000229539, ENSG00000229582, ENSG00000229862, ENSG00000229989, ENSG00000230021, ENSG00000230185, ENSG00000230216, ENSG00000230310, ENSG00000230331, ENSG00000230428, ENSG00000230658, ENSG00000230866, ENSG00000230955, ENSG00000231154, ENSG00000231170, ENSG00000231188, ENSG00000231207, ENSG00000231304, ENSG00000231409,
ENSG00000231856, ENSG00000231933, ENSG00000232022, ENSG00000232065, ENSG00000232098, ENSG00000232202, ENSG00000232412, ENSG00000232445, ENSG00000232903, ENSG00000232909, ENSG00000232912, ENSG00000233203, ENSG00000233367, ENSG00000233396, ENSG00000233509, ENSG00000233547, ENSG00000233720, ENSG00000233766, ENSG00000233797, ENSG00000233806, ENSG00000233825, ENSG00000233937, ENSG00000233975, ENSG00000234062, ENSG00000234076,
ENSG00000234233, ENSG00000234476, ENSG00000234494, ENSG00000234690, ENSG00000234967, ENSG00000235084, ENSG00000235214, ENSG00000235354, ENSG00000235494, ENSG00000235501, ENSG00000235785, ENSG00000235790, ENSG00000235911, ENSG00000235944, ENSG00000236021, ENSG00000236056, ENSG00000236200, ENSG00000236269, ENSG00000236307, ENSG00000236514, ENSG00000236519, ENSG00000236617, ENSG00000236677, ENSG00000237021, ENSG00000237054,
ENSG00000237092, ENSG00000237126, ENSG00000237166, ENSG00000237193, ENSG00000237298, ENSG00000237301, ENSG00000237601, ENSG00000237945, ENSG00000237980, ENSG00000238166, ENSG00000238287, ENSG00000239969, ENSG00000240429, ENSG00000240777, ENSG00000240790, ENSG00000240875, ENSG00000241456, ENSG00000242073, ENSG00000242337, ENSG00000242759, ENSG00000243479, ENSG00000244036, ENSG00000244300, ENSG00000244573, ENSG00000244619,
ENSG00000244627, ENSG00000244649, ENSG00000244879, ENSG00000245059, ENSG00000245322, ENSG00000245552, ENSG00000245694, ENSG00000245750, ENSG00000245904, ENSG00000245910, ENSG00000245958, ENSG00000246250, ENSG00000246263, ENSG00000246877, ENSG00000246982, ENSG00000247199, ENSG00000247324, ENSG00000247735, ENSG00000248101, ENSG00000248121, ENSG00000248161, ENSG00000248275, ENSG00000248909, ENSG00000248925, ENSG00000248993,
ENSG00000249069, ENSG00000249112, ENSG00000249293, ENSG00000249352, ENSG00000249494, ENSG00000249572, ENSG00000249996, ENSG00000250264, ENSG00000250299, ENSG00000250362, ENSG00000250654, ENSG00000250770, ENSG00000251131, ENSG00000251151, ENSG00000251279, ENSG00000251445, ENSG00000251537, ENSG00000252211, ENSG00000253133, ENSG00000253227, ENSG00000253290, ENSG00000253320, ENSG00000253477, ENSG00000253603, ENSG00000253695,
ENSG00000253720, ENSG00000253771, ENSG00000254042, ENSG00000254348, ENSG00000254363, ENSG00000254427, ENSG00000254483, ENSG00000254635, ENSG00000254699, ENSG00000254732, ENSG00000254762, ENSG00000254860, ENSG00000254929, ENSG00000255045, ENSG00000255054, ENSG00000255073, ENSG00000255104, ENSG00000255145, ENSG00000255198, ENSG00000255234, ENSG00000255254, ENSG00000255267, ENSG00000255292, ENSG00000255330, ENSG00000255339,
ENSG00000255432, ENSG00000255439, ENSG00000255507, ENSG00000255508, ENSG00000255513, ENSG00000255517, ENSG00000255568, ENSG00000255663, ENSG00000255672, ENSG00000255790, ENSG00000255819, ENSG00000255835, ENSG00000255966, ENSG00000255992, ENSG00000256028, ENSG00000256030, ENSG00000256073, ENSG00000256100, ENSG00000256155, ENSG00000256164, ENSG00000256206, ENSG00000256262, ENSG00000256377, ENSG00000256407, ENSG00000256448,
ENSG00000256514, ENSG00000256566, ENSG00000256632, ENSG00000256646, ENSG00000256825, ENSG00000256861, ENSG00000256943, ENSG00000256966, ENSG00000257052, ENSG00000257126, ENSG00000257129, ENSG00000257155, ENSG00000257379, ENSG00000257433, ENSG00000257488, ENSG00000257489, ENSG00000257526, ENSG00000257725, ENSG00000257800, ENSG00000257808, ENSG00000257830, ENSG00000257839, ENSG00000257953, ENSG00000258017, ENSG00000258072,
ENSG00000258101, ENSG00000258186, ENSG00000258311, ENSG00000258325, ENSG00000258404, ENSG00000258446, ENSG00000258465, ENSG00000258529, ENSG00000258539, ENSG00000258633, ENSG00000258653, ENSG00000258674, ENSG00000258677, ENSG00000258691, ENSG00000258704, ENSG00000258748, ENSG00000258790, ENSG00000258881, ENSG00000258924, ENSG00000258957, ENSG00000258999, ENSG00000259053, ENSG00000259054, ENSG00000259060, ENSG00000259130,
ENSG00000259164, ENSG00000259171, ENSG00000259215, ENSG00000259251, ENSG00000259347, ENSG00000259348, ENSG00000259404, ENSG00000259424, ENSG00000259467, ENSG00000259522, ENSG00000259609, ENSG00000259712, ENSG00000259784, ENSG00000259867, ENSG00000259943, ENSG00000260018, ENSG00000260057, ENSG00000260101, ENSG00000260170, ENSG00000260173, ENSG00000260209, ENSG00000260213, ENSG00000260219, ENSG00000260233, ENSG00000260274,
ENSG00000260285, ENSG00000260342, ENSG00000260352, ENSG00000260404, ENSG00000260430, ENSG00000260475, ENSG00000260493, ENSG00000260498, ENSG00000260526, ENSG00000260537, ENSG00000260608, ENSG00000260624, ENSG00000260657, ENSG00000260669, ENSG00000260729, ENSG00000260735, ENSG00000260774, ENSG00000260806, ENSG00000260927, ENSG00000261002, ENSG00000261067, ENSG00000261071, ENSG00000261348, ENSG00000261420, ENSG00000261423,
ENSG00000261427, ENSG00000261431, ENSG00000261459, ENSG00000261514, ENSG00000261553, ENSG00000261595, ENSG00000261717, ENSG00000261832, ENSG00000261886, ENSG00000262099, ENSG00000262304, ENSG00000262481, ENSG00000262583, ENSG00000262633, ENSG00000262660, ENSG00000262728, ENSG00000262879, ENSG00000263020, ENSG00000263063, ENSG00000263212, ENSG00000263293, ENSG00000263370, ENSG00000263809, ENSG00000263884, ENSG00000263917,
ENSG00000263934, ENSG00000263963, ENSG00000264070, ENSG00000264148, ENSG00000264187, ENSG00000264289, ENSG00000264300, ENSG00000264538, ENSG00000264545, ENSG00000264668, ENSG00000264772, ENSG00000264920, ENSG00000265293, ENSG00000265342, ENSG00000265428, ENSG00000265818, ENSG00000266904, ENSG00000266955, ENSG00000266969, ENSG00000266989, ENSG00000267001, ENSG00000267002, ENSG00000267059, ENSG00000267110, ENSG00000267120,
ENSG00000267140, ENSG00000267173, ENSG00000267179, ENSG00000267188, ENSG00000267191, ENSG00000267228, ENSG00000267261, ENSG00000267280, ENSG00000267314, ENSG00000267321, ENSG00000267334, ENSG00000267340, ENSG00000267360, ENSG00000267422, ENSG00000267475, ENSG00000267477, ENSG00000267552, ENSG00000267581, ENSG00000267658, ENSG00000267676, ENSG00000267699, ENSG00000267740, ENSG00000267751, ENSG00000267858, ENSG00000267986,
ENSG00000268061, ENSG00000268107, ENSG00000268133, ENSG00000268163, ENSG00000268173, ENSG00000268186, ENSG00000268266, ENSG00000268364, ENSG00000268400, ENSG00000268744, ENSG00000268750, ENSG00000268784, ENSG00000268790, ENSG00000268858, ENSG00000268870, ENSG00000268889, ENSG00000269026, ENSG00000269038, ENSG00000269054, ENSG00000269145, ENSG00000269307, ENSG00000269388, ENSG00000269476, ENSG00000269514, ENSG00000269533,
ENSG00000269590, ENSG00000269749, ENSG00000269859, ENSG00000269921, ENSG00000269961, ENSG00000270024, ENSG00000270136, ENSG00000270149, ENSG00000270177, ENSG00000270316, ENSG00000270332, ENSG00000270604, ENSG00000270607, ENSG00000270673, ENSG00000270876, ENSG00000271002, ENSG00000271040, ENSG00000271099, ENSG00000271119, ENSG00000271192, ENSG00000271200, ENSG00000271343, ENSG00000271361, ENSG00000271380, ENSG00000271400,
ENSG00000271474, ENSG00000271538, ENSG00000271576, ENSG00000271741, ENSG00000271853, ENSG00000271918, ENSG00000271938, ENSG00000271991, ENSG00000272081, ENSG00000272086, ENSG00000272139, ENSG00000272145, ENSG00000272146, ENSG00000272172, ENSG00000272192, ENSG00000272195, ENSG00000272259, ENSG00000272269, ENSG00000272384, ENSG00000272438, ENSG00000272459, ENSG00000272523, ENSG00000272525, ENSG00000272556, ENSG00000272562,
ENSG00000272617, ENSG00000272645, ENSG00000272657, ENSG00000272662, ENSG00000272663, ENSG00000272677, ENSG00000272721, ENSG00000272752, ENSG00000272762, ENSG00000272822, ENSG00000272853, ENSG00000272869, ENSG00000272888, ENSG00000272896, ENSG00000272916, ENSG00000272921, ENSG00000272931, ENSG00000272933, ENSG00000272969, ENSG00000273015, ENSG00000273025, ENSG00000273049, ENSG00000273154, ENSG00000273155, ENSG00000273179,
ENSG00000273189, ENSG00000273257, ENSG00000273270, ENSG00000273297, ENSG00000273299, ENSG00000273345, ENSG00000273432, ENSG00000273537, ENSG00000273571, ENSG00000273596, ENSG00000273654, ENSG00000273674, ENSG00000273784, ENSG00000274055, ENSG00000274269, ENSG00000274322, ENSG00000274430, ENSG00000274605, ENSG00000274760, ENSG00000275038, ENSG00000275372, ENSG00000275386, ENSG00000275406, ENSG00000275589, ENSG00000275645,
ENSG00000275674, ENSG00000276185, ENSG00000276302, ENSG00000276784, ENSG00000276805, ENSG00000276991, ENSG00000277108, ENSG00000277142, ENSG00000277324, ENSG00000277444, ENSG00000277496, ENSG00000277602, ENSG00000277916, ENSG00000278013, ENSG00000278050, ENSG00000278144, ENSG00000278324, ENSG00000278863, ENSG00000278905, ENSG00000278922, ENSG00000278966, ENSG00000278991, ENSG00000278999, ENSG00000279035, ENSG00000279040,
ENSG00000279048, ENSG00000279063, ENSG00000279086, ENSG00000279140, ENSG00000279174, ENSG00000279212, ENSG00000279257, ENSG00000279259, ENSG00000279306, ENSG00000279329, ENSG00000279369, ENSG00000279422, ENSG00000279446, ENSG00000279491, ENSG00000279601, ENSG00000279613, ENSG00000279631, ENSG00000279747, ENSG00000279799, ENSG00000279840, ENSG00000279865, ENSG00000279879, ENSG00000279886, ENSG00000279901, ENSG00000279983,
ENSG00000279988, ENSG00000280032, ENSG00000280129, ENSG00000280138, ENSG00000280139, ENSG00000280177, ENSG00000280194, ENSG00000280217, ENSG00000280232, ENSG00000280277, ENSG00000280303, ENSG00000280311, ENSG00000280331, ENSG00000280351, ENSG00000280400, ENSG00000280406, ENSG00000280426, ENSG00000280440, ENSG00000280671, ENSG00000280734, ENSG00000280778, ENSG00000280893, ENSG00000280987, ENSG00000281010, ENSG00000281126,
ENSG00000281311, ENSG00000281348, ENSG00000282827, ENSG00000282836, ENSG00000282996, ENSG00000283156, ENSG00000283189, ENSG00000283208, ENSG00000283269, ENSG00000283352, ENSG00000283403, ENSG00000283515, ENSG00000283563, ENSG00000283590, ENSG00000283619, ENTPD1-AS1, ENTPD3-AS1, ENTR1, ENTREP3, ENY2, EOLA2, EOLA2-DT, EOMES, EP300, EP400,
EP400P1, EPB41, EPB41L3, EPB41L4B, EPB41L5, EPC1, EPC1-AS1, EPCAM, EPCIP-AS1, EPG5, EPHA7, EPHB4, EPHX1, EPM2A, EPM2A-DT, EPM2AIP1, EPN1, EPRS1, EPS15-AS1, EPS8, ERAL1, ERAP1, ERAP2, ERBB2, ERBB3,
ERBIN, ERC1, ERCC1, ERCC5, ERCC6L2, ERCC6L2-AS1, ERCC8, ERGIC2, ERGIC3, ERH, ERI1, ERI2, ERI3, ERICH1, ERLIN1, ERLIN2, ERMARD, ERMP1, ERO1B, ERP29, ERP44, ERV3-1, ERVK3-1, ESAM, ESCO1,
ESCO2, ESD, ESF1, ESPL1, ESR2, ESS2, ESYT1, ESYT2, ETAA1, ETF1, ETFA, ETFBKMT, ETFDH, ETFRF1, ETNK1, ETNK1-DT, ETNK2, ETNPPL, ETS1, ETS2, ETV2, ETV3, ETV4, ETV5, EVI5,
EWSAT1, EXD1, EXD2, EXD3, EXO1, EXO5, EXOC1, EXOC2, EXOC4, EXOC5, EXOC6B, EXOC7, EXOG, EXOSC10, EXOSC2, EXOSC3, EXOSC4, EXOSC5, EXOSC6, EXOSC8, EXOSC9, EXT2, EYA1, EYA3, EYA4,
EZH1, EZR, F2RL1, F8, FAABTP, FAAH, FAAP100, FAAP20, FABP5P3, FADD, FADS1, FADS2, FAF1, FAF2, FAHD1, FALEC, FAM107B, FAM111A-DT, FAM111B, FAM114A2, FAM117A, FAM117B, FAM120AOS, FAM120B, FAM120C,
FAM131A, FAM131B, FAM133B, FAM133GP, FAM135A, FAM13A, FAM13B, FAM13C, FAM149B1, FAM151B, FAM151B-DT, FAM161B, FAM162A, FAM167A, FAM168A, FAM169BP, FAM174A, FAM174A-DT, FAM174C, FAM185A, FAM187A, FAM193A, FAM193B, FAM199X, FAM204A,
FAM216A, FAM218A, FAM219A, FAM219B, FAM21EP, FAM222A, FAM222B, FAM227A, FAM227B, FAM228B, FAM234B, FAM241B, FAM32A, FAM3A, FAM3C, FAM47E, FAM76A, FAM76B, FAM81A, FAM89B, FAM91A1, FAN1, FANCD2, FANCE, FANCG,
FANCI, FANCL, FANCM, FAR2, FAR2-AS1, FARP1, FARS2, FARSA, FASN, FASTK, FASTKD1, FASTKD2, FASTKD4, FASTKD5, FAT3, FAU, FAXDC2, FBF1, FBH1, FBLN1, FBRS, FBRSL1, FBXL12, FBXL13, FBXL17,
FBXL18, FBXL19, FBXL19-AS1, FBXL20, FBXL4, FBXL5, FBXL6, FBXL9P, FBXO15, FBXO16, FBXO17, FBXO2, FBXO22, FBXO24, FBXO27, FBXO28, FBXO3, FBXO30, FBXO31, FBXO33, FBXO34, FBXO34-AS1, FBXO36, FBXO38, FBXO42,
FBXO45, FBXO46, FBXO48, FBXO5, FBXO7, FBXO8, FBXO9, FBXW11, FBXW2, FBXW5, FBXW7, FBXW8, FBXW9, FCF1, FCGRT, FCHO1, FCHO2, FCHSD2, FDFT1, FDX1, FDX2, FDXACB1, FDXR, FEM1A, FEM1B,
FEM1C, FEN1, FER, FERRY3, FGD4, FGD5-AS1, FGD6, FGF1, FGF13, FGF21, FGF5, FGF9, FGFBP3, FGFR1, FGFR1OP2, FGFR2, FGGY, FHAD1, FHIT, FHL1, FHL3, FHOD3, FIBP, FIG4, FILIP1,
FIRRM, FIS1, FIZ1, FJX1, FKBP10, FKBP14, FKBP15, FKBP1A, FKBP2, FKBP3, FKBP4, FKBP7, FKBP8, FKBP9, FKRP, FKTN, FKTN-AS1, FLCN, FLI1, FLII, FLJ33534, FLNB, FLNC-AS1, FLT3LG, FLT4,
FLYWCH1, FLYWCH2, FMC1, FMC1-LUC7L2, FMNL2, FMNL3, FMO4, FMO5, FN3KRP, FNBP1, FNBP4, FNDC3A, FNDC3B, FNTA, FNTB, FO704657.1, FOSL1, FOSL2, FOXA1, FOXA3, FOXB1, FOXB2, FOXC1, FOXD1, FOXF1,
FOXJ1, FOXJ2, FOXJ3, FOXK2, FOXL1, FOXL2, FOXM1, FOXN2, FOXN3, FOXO4, FOXP1, FOXP2, FOXP4, FOXP4-AS1, FOXRED1, FOXRED2, FPGS, FPGT, FPGT-TNNI3K, FRA10AC1, FRAT1, FREM2, FRG1, FRG1-DT, FRG1HP,
FRMD4A, FRMD4B, FRMD5, FRMD6, FRRS1, FRS2, FRS3, FSAF1, FSD1L, FSIP1, FSTL3, FTCD, FTH1, FTL, FTO, FTSJ1, FTSJ3, FUBP1, FUBP3, FUNDC1, FUNDC2, FUT1, FUT4, FUZ, FXN,
FXR1, FXYD6, FYCO1, FYN, FYRD1, FYTTD1, FZD1, FZD2, FZR1, G0S2, G2E3, G2E3-AS1, G3BP1, G6PC3, G6PD, GAB1, GABARAP, GABARAPL1, GABBR1, GABPA, GABPB1, GABPB2, GABRP, GADD45A, GADD45GIP1,
GALC, GALE, GALK1, GALK2, GALM, GALNS, GALNT10, GALNT11, GALNT12, GALNT14, GALNT2, GALNT3, GALNT7-DT, GALNT9, GALNTL5, GALT, GAN, GAPDH, GAPDHP22, GAPVD1, GAR1, GAR1-DT, GARIN5A, GARNL3, GARRE1,
GARS1, GART, GAS1, GAS1RR, GAS2L3, GAS5, GAS7, GATA2, GATA6, GATA6-AS1, GATAD1, GATAD2A, GATAD2B, GATB, GATC, GATM, GBA1, GBA1LP, GBA2, GCA, GCC1, GCC2, GCDH, GCFC2, GCLC,
GCLM, GCN1, GCNT2, GDAP1, GDE1, GDF15, GDF5, GDF9, GDI2, GDPD5, GEMIN4, GEMIN5, GEMIN6, GEMIN7, GEMIN8, GET1, GET3, GET4, GFER, GFI1, GFI1B, GFM1, GFM2, GFOD3P, GFPT2,
GFRA1, GFRA2, GFRA3, GFY, GGA1, GGA2, GGA3, GGACT, GGCT, GGCTP1, GGCX, GGN, GGNBP2, GGPS1, GHDC, GHET1, GHITM, GHR, GHRHR, GHRL, GID4, GID8, GIHCG, GIN1, GINS1,
GINS2, GINS3, GINS4, GIPC1, GIPC2, GIT1, GIT2, GJA1, GK5, GLA, GLB1L, GLB1L3, GLCE, GLDC, GLG1, GLI1, GLI3, GLI4, GLIPR1L1, GLIPR2, GLO1, GLOD4, GLRA1, GLRX2, GLRX3,
GLRX5, GLT8D1, GLT8D2, GLUD1P2, GLUD1P3, GLUL, GLYCTK, GMEB1, GMFB, GMNN, GMPPA, GMPR2, GNA11, GNA13, GNAI2, GNAI3, GNAL, GNB1, GNB1-DT, GNB1L, GNB2, GNE, GNG11, GNG12-AS1, GNG2,
GNL1, GNL3, GNL3L, GNPAT, GNPDA1, GNPNAT1, GNPTG, GNRHR2, GOLGA2, GOLGA3, GOLGA8A, GOLGB1, GOLM2, GOLPH3, GOLPH3L, GOLT1B, GON4L, GON7, GOPC, GORASP1, GORASP2, GOSR1, GOSR2, GOT1, GOT1-DT,
GOT2, GPA33, GPALPP1, GPANK1, GPATCH2, GPATCH2L, GPATCH3, GPATCH4, GPATCH8, GPBP1, GPBP1L1, GPC6, GPCPD1, GPD1, GPD1L, GPD2, GPER1, GPHA2, GPHN, GPHRB, GPI, GPKOW, GPN1, GPN2, GPN3,
GPNMB, GPR107, GPR108, GPR137, GPR153, GPR158, GPR160, GPR180, GPR19, GPR199P, GPR20, GPR35, GPR39, GPR63, GPRASP3, GPRC5A, GPRC5B, GPRC5C, GPRIN1, GPS2, GPSM2, GPSM3, GPT2, GPX1, GPX8,
GRAMD1A, GRAMD1B, GRAMD1C, GRB2, GRHL3, GRIK4, GRIN2A, GRIP1, GRIPAP1, GRK4, GRK6, GRM2, GRM3, GRM8, GRN, GRPEL1, GRWD1, GS1-24F4.2, GSC, GSK3B-DT, GSN, GSPT1, GSPT2, GSTA4, GSTCD,
GSTK1, GSTZ1, GSX1, GTF2A1, GTF2A2, GTF2B, GTF2E1, GTF2F1, GTF2F2, GTF2H2C, GTF2H3, GTF2H4, GTF2H5, GTF2I, GTF2IP12, GTF2IRD1P1, GTF3C1, GTF3C2, GTF3C2-AS2, GTF3C3, GTF3C5, GTF3C6, GTPBP1, GTPBP2, GTPBP3,
GTPBP4, GTPBP8, GUCD1, GUCY1B1, GUF1, GULP1, GUSB, GUSBP1, GUSBP11, GUSBP2, GVQW3, GXYLT1, GXYLT2, GYS1, GZF1, H1-10, H1-2, H1-3, H1-9P, H2AC11, H2AC12, H2AC21, H2AC25, H2AC6, H2AX,
H2AZ1, H2BC11, H2BC12, H2BC18, H2BC4, H2BC5, H2BC6, H3-3A, H3-3B, H3P3, H3P41, H4C16, H4C4, H4C5, H4C8, HACD3, HACE1, HACL1, HAGH, HAPLN2, HAPSTR1, HARBI1, HARS1, HARS2, HASPIN,
HAT1, HAUS1, HAUS2, HAUS5, HAUS5-DT, HAUS6, HAX1, HBP1, HCFC1, HCFC1R1, HCFC2, HCG15, HCG18, HCG20, HCG25, HCG27, HCG9, HCP5, HDAC1, HDAC11, HDAC5, HDAC6, HDAC7, HDAC9, HDDC3,
HDGF, HDGFL2, HDHD2, HDLBP, HEATR1, HEBP2, HECA, HECTD1, HELB, HELLS, HELQ, HELZ, HEMK1, HERC3, HERC4, HERPUD1, HERPUD2, HERPUD2-AS1, HES4, HES7, HEXA, HEXA-AS1, HEXD, HEXIM2, HEY1,
HEYL, HGFAC, HGH1, HGS, HHAT, HIBADH, HIBCH, HIF1A-AS3, HIF1AN, HIGD2B, HIKESHI, HINFP, HINT1, HINT3, HIPK1, HIPK1-AS1, HIPK2, HIRA, HIRIP3, HIVEP1, HIVEP3, HJURP, HK1, HLA-A, HLA-C,
HLA-DMA, HLA-DPA1, HLA-DPB1, HLA-DQA1, HLA-E, HLA-F, HLCS, HLTF, HM13, HMBOX1, HMCN1, HMG20A, HMG20B, HMGA1, HMGA2, HMGB1, HMGB2, HMGCL, HMGCR, HMGCS1, HMGN3-AS1, HMGXB4, HMMR, HMOX1, HMOX2,
HNF4A-AS1, HNRNPA0, HNRNPA1, HNRNPA3, HNRNPAB, HNRNPD, HNRNPF, HNRNPH1, HNRNPH2, HNRNPH3, HNRNPK, HNRNPL, HNRNPLL, HNRNPM, HNRNPU, HNRNPUL1, HOMER1, HOMER2, HOMEZ, HOOK2, HOXA-AS3, HOXA13, HOXA5, HOXB-AS3, HOXB13,
HOXB3, HOXB9, HOXC10, HOXC13, HOXC5, HOXD8, HP1BP3, HPF1, HPRT1, HPS3, HPS4, HPS6, HR, HRCT1, HROB, HS1BP3, HS3ST3B1, HS3ST5, HSBP1, HSCB, HSD11B1-AS1, HSD11B1L, HSD17B1-AS1, HSD17B10, HSD17B11,
HSD17B14, HSD17B4, HSD17B6, HSD3B7, HSF2, HSF2BP, HSP90AA1, HSP90AB1, HSP90B1, HSPA14, HSPA1B, HSPA5, HSPA5-DT, HSPA6, HSPA8, HSPB6, HSPB9, HSPBAP1, HSPBP1, HSPD1, HSPE1, HSPE1-MOB4, HSPG2, HSPH1, HTATSF1,
HTD2, HTR3A, HTR5A, HTRA2, HTT-AS, HUS1, HYAL3, HYCC2, HYI, HYI-AS1, HYPK, IAH1, IBA57, IBA57-DT, IBTK, ICA1L, ICAM4, ICAM4-AS1, ICAM5, ICE1, ICE2, ID1, ID2, ID4, IDE,
IDH1, IDH3A, IDH3B, IDH3G, IDNK, IDS, IDUA, IER2, IER3IP1, IER5, IFI27L1, IFI30, IFI6, IFITM2, IFNGR1, IFNLR1, IFRD2, IFT172, IFT20, IFT22, IFT38, IFT43, IFT46, IFT52, IFT56,
IFT70B, IFT80, IFT88, IFTAP, IGBP1, IGF1R, IGFBP5, IGFL4, IGFLR1, IGHMBP2, IGLV1-47, IGSF3, IGSF9, IK, IKBKB, IKBKB-DT, IKBKE, IKBKG, IKZF3, IKZF4, IKZF5, IL10RA, IL12A, IL12B, IL12RB2,
IL17RC, IL18R1, IL1RAP, IL23A, IL34, IL4I1, IL4R, IL5RA, IL6R, ILF3, ILF3-DT, ILK, IMMT, IMP3, IMP4, IMPA1, IMPA2, IMPACT, IMPDH1, IMPDH2, IMPG1, INAFM1, INAVA, INCA1, INCENP,
ING2, ING2-DT, ING3, ING4, ING5, INKA2, INO80, INO80B, INO80B-WBP1, INO80C, INO80E, INPP4B, INPP5A, INPP5B, INPP5E, INPP5F, INPP5J, INPP5K, INSIG2, INSM1, INSR, INSYN2B, INTS1, INTS10, INTS11,
INTS12, INTS13, INTS14, INTS2, INTS3, INTS4, INTS5, INTS6, INTS6-AS1, INTS7, INTS8, INTS9, INVS, IP6K2, IPCEF1, IPO11, IPO4, IPO7, IPO8, IPO9, IPO9-AS1, IPPK, IQCH-AS1, IQCK, IQGAP2,
IQGAP3, IQSEC1, IRAG1-AS1, IRAK1BP1, IRAK4, IRF2BP1, IRF3, IRF9, IRGQ, ISG15, ISG20L2, ISL2, ISLR2, IST1, ISY1, ISY1-RAB43, ITFG2, ITFG2-AS1, ITGA3, ITGA4, ITGA5, ITGA7, ITGA9, ITGAE, ITGAV,
ITGB1BP1, ITGB3BP, ITPA, ITPKC, ITPR1, ITPR1-DT, ITPR2, ITPRIPL2, ITSN1, IVD, IWS1, IZUMO1, IZUMO4, JADE2, JADE3, JAGN1, JAKMIP1-DT, JAKMIP2, JMJD1C, JMJD4, JMJD8, JOSD1, JOSD2, JPX, JRK,
JRKL, JTB, JUND, JUP, KANK1, KANSL1, KANSL1-AS1, KANSL2, KANSL3, KAT14, KAT2A, KAT6A, KAT7, KATNA1, KATNAL1, KATNB1, KATNBL1, KATNIP, KAZN, KBTBD4, KBTBD6, KBTBD6-DT, KBTBD7, KBTBD8, KCNAB2,
KCNC3, KCND1, KCNH1, KCNIP2, KCNIP2-AS1, KCNJ4, KCNJ6, KCNK1, KCNK5, KCNK7, KCNN3, KCNS3, KCNT1, KCP, KCTD10, KCTD13, KCTD14, KCTD15, KCTD16, KCTD18, KCTD19, KCTD2, KCTD21, KCTD3, KCTD5,
KCTD7, KCTD8, KDELR1, KDELR2, KDM1A, KDM2A, KDM3A, KDM3B, KDM4A, KDM4B, KDM4C, KDM4D, KDM5A, KDM5B, KDM5C, KDM6A, KDM8, KDSR, KHDC1, KHDC4, KHK, KHNYN, KIAA0040, KIAA0232, KIAA0319
